GO term: cyclin B1-CDK1 complex
Species: Rattus norvegicus
Database: Gene Ontology annotations
Description: A protein complex consisting of cyclin B1 and cyclin-dependent kinase 1 (CDK1). Cyclins are characterized by periodicity in protein abundance throughout the cell cycle. Cyclin-dependent kinases represent a family of serine/threonine protein kinases that become active upon binding to a cyclin regulatory partner.
Identifier: GO:0097125
Parent terms: is a cyclin-dependent protein kinase holoenzyme complex
Aspect: cellular component
Evidence codes: IBA biological aspect of ancestor; IEA electronic annotation; ISO sequence orthology

Genes annotated directly (2):
- Cdk1 (cyclin-dependent kinase 1): part of, IEA; ISO
- Ccnb1 (cyclin B1): part of, IBA; IEA; ISO
